microRNA set: Krueppel-associated box domain binding (GO:0035851)
Species: Homo sapiens
Database: miEAA, GO Annotations indirect mature

microRNAs (65):
- hsa-miR-92a-3p
- hsa-miR-4270
- hsa-miR-423-5p
- hsa-miR-4656
- hsa-miR-378g
- hsa-miR-4505
- hsa-let-7b-5p
- hsa-miR-762
- hsa-miR-15a-5p
- hsa-miR-183-5p
- hsa-miR-484
- hsa-miR-4745-5p
- hsa-miR-149-5p
- hsa-miR-3620-5p
- hsa-miR-221-3p
- hsa-miR-4450
- hsa-miR-6857-5p
- hsa-miR-4755-3p
- hsa-miR-1296-3p
- hsa-miR-6753-5p
- hsa-miR-4441
- hsa-miR-4651
- hsa-miR-5702
- hsa-miR-6777-5p
- hsa-miR-3925-5p
- hsa-miR-6812-5p
- hsa-miR-4498
- hsa-miR-1587
- hsa-miR-4675
- hsa-miR-3190-5p
- hsa-miR-6754-5p
- hsa-miR-4717-5p
- hsa-miR-6747-5p
- hsa-miR-193b-3p
- hsa-miR-877-3p
- hsa-miR-505-5p
- hsa-miR-505-3p
- hsa-miR-4733-3p
- hsa-miR-6890-5p
- hsa-miR-4492
- hsa-miR-6829-5p
- hsa-miR-4700-3p
- hsa-miR-4650-5p
- hsa-miR-5787
- hsa-miR-7113-5p
- hsa-miR-5001-5p
- hsa-miR-4481
- hsa-miR-1233-5p
- hsa-miR-491-5p
- hsa-miR-5000-3p
- hsa-miR-4436a
- hsa-miR-608
- hsa-miR-6778-5p
- hsa-miR-6819-5p
- hsa-miR-1972
- hsa-miR-93-3p
- hsa-miR-4741
- hsa-miR-744-5p
- hsa-miR-4664-5p
- hsa-miR-4773
- hsa-miR-542-3p
- hsa-miR-342-5p
- hsa-miR-6737-5p
- hsa-miR-30a-5p
- hsa-miR-3919
